# OSR2 (odd-skipped related transciption factor 2) (part 2 of 3)

Organism: Homo sapiens
Source: UniBind robust binding sites
Method: ChIP-seq peaks with a well-placed motif match, within 1000 bases of a transcription start site; from most of the collection's experiments

Genes with a site, most supported first, continued:
LOC124902026 LOC101927845 KCNK9 CHRAC1 PTK2 ENSG00000272172 ENSG00000181135 MAPK15 ADCK5 AC084125.1 TMEM276-ZFTRAF1 PPP1R16A ZNF250 VLDLR VLDLR-AS1 AK3 AL353151.2 ERMP1 BRD10 MIR4665 PTPRD-AS1 LURAP1L LURAP1L-AS1 CCDC171 ACER2
AL391834.3 MLLT3 FOCAD FOCAD-AS1 CDKN2B ELAVL2 CAAP1 TZMP1 TOPORS ENSG00000288684 ANKRD18B PTENP1 PTENP1-AS KIF24 RN7SKP24 VCP RNF38 ZBTB5 FBXO10 ENSG00000180071 ENSG00000204860 ENSG00000172014 ANKRD20A5P TJP2 ENSG00000289159
LOC101927234 ANXA1 RFK PRUNE2 VPS13A VPS13A-AS1 TLE4 TLE1 TLE1-DT RNU6-1035P HNRNPK AL161447.2 ENSG00000289123 MIRLET7A1HG ENSG00000158169 PTCH1 CDC14B AL590705.1 ENSG00000254483 SUGT1P4-STRA6LP TMOD1 TSTD2 NCBP1 CORO2A AL359710.1
TEX10 TMEM38B ENSG00000234323 RAD23B CTNNAL1 PALM2AKAP2 ZNF483 PTGR1 DNAJC25 DNAJC25-GNG10 LRRC37A5P UGCG AKNA WHRN FBXW2 B3GALT9 PHF19 RAB14 LHX2-AS1 GOLGA1 MAPKAP1 ENSG00000279137 FPGS AL360268.2 BBLN
CIZ1 PTPA AL161785.2 LOC124900275 ENSG00000234789 ENSG00000289933 POMT1 BRD3OS LOC124902301 PPP1R26 LINC02846 AGPAT2 TMEM141 ENSG00000272896 AJM1 PHPT1 ENSG00000288873 NRARP PNPLA7 PLCXD1 AL732314.4 TBL1X MSL3 ENSG00000282840 PRPS2
RAB9A GEMIN8 AP1S2 CDKL5 EIF1AX KLHL15 SRPX LOC124905176 BCOR MED14 ENSG00000234636 NYX CASK KDM6A TIMP1 SUV39H1 KCND1 ENSG00000289245 ENSG00000279422 PRICKLE3 PPP1R3F KANTR AL591212.1 HUWE1 PHF8
SPIN3 FAAH2 MTMR8 EDA IGBP1 NHSL2 SLC16A2 NEXMIF UPRT ATRX PGK1 ATP7A ENSG00000248503 APOOL PCDH19 TCEAL8 TBC1D8B TSC22D3 IRS4 ENSG00000237863 ACSL4 ENSG00000289365 TMEM164 AMOT WDR44
DOCK11 SEPTIN6 ENSG00000279601 CUL4B MCTS1 THOC2 CHCHD2P1 APLN UTP14A MOSPD1 RTL8B INTS6L INTS6L-AS1 FHL1 ARHGEF6 GPR101 EOLA1-DT CD99L2 SLC6A8 HCFC1-AS1 FLNA AC245140.3 FUNDC2 AL645608.7 DVL1
AURKAIP1 ANKRD65 MIB2 AL691432.2 NADK GNB1 PANK4 PRXL2B SMIM1 CHD5 RPL22 ICMT-DT AL031848.2 NOL9 TAS1R1 PHF13 CAMTA1 ENSG00000237436 TNFRSF9 ERRFI1 ENSG00000238290 ENO1 ENO1-AS1 MIR34A UBE4B
KIF1B PGD HSPE1P24 MAD2L2 RNU5E-1 AL021155.5 MFN2 AL096840.2 KAZN DNAJC16 DDI2 SPEN EPHA2 ENSG00000227959 AL451042.1 ENSG00000233929 NECAP2 CROCCP3 ENSG00000186301 CROCCP2 BX284668.6 ENSG00000290122 ENSG00000288636 UBR4 EMC1-AS1
CAMK2N1 ENSG00000289402 DDOST HP1BP3 ENSG00000285752 TEX46 E2F2 LYPLA2 HMGCL AL590609.3 IFNLR1 RCAN3 RSRP1 AL031432.3 CNKSR1 ENSG00000278572 SH3BGRL3 HMGN2 ENSG00000289452 ZDHHC18 NR0B2 TRNP1 TENT5B SLC9A1 MAP3K6
IFI6 RPA2 SMPDL3B GMEB1 MECR KHDRBS1 KPNA6 DCDC2B ENSG00000290045 SYNC S100PBP YARS1 RNF19B ENSG00000278966 Metazoa_SRP TRIM62 ZSCAN20 CSMD2 SMIM12 ZMYM6 ZMYM1 ENSG00000271741 NCDN KIAA0319L AGO4
AGO3 THRAP3 OSCP1 MIR6732 SF3A3 ENSG00000284623 RRAGC-DT MYCBP PPIEL LINC02811 MYCL PPT1 SMAP2 ZFP69B ZFP69B-DT RIMS3 NFYC ENSG00000272145 CTPS1 SLFNL1 ZMYND12 PPCS P3H1 ENSG00000288955 EBNA1BP2
CFAP57 MIR6733 ELOVL1 ENSG00000288772 DMAP1 RNU5D-1 PLK3 TOE1 MUTYH TESK2 ENSG00000288208 MMACHC CCDC163 AKR1A1 MAST2 ENSG00000227857 LRRC41 UQCRH NSUN4 EFCAB14-AS1 EFCAB14 LINC00853 ENSG00000225506 FOXD2 AL356289.1
SPATA6 AGBL4 FAF1 RNF11 TTC39A ORC1 PRPF38A ZYG11B SCP2 TCEANC2 MIR4781 ENSG00000227453 USP24 LINC02777 NFIA NFIA-AS1 DOCK7 DOCK7-DT LINC00466 ITGB3BP EFCAB7 LEPR MIER1 SLC35D1 GADD45A
GNG12-AS1 WLS DEPDC1 DEPDC1-AS1 LRRC7 LRRC40 ACADM ENSG00000230863 AC092813.2 USP33 NEXN FUBP1 AC103591.3 ENSG00000235756 ADGRL2 PRKACB ENSG00000271576 ENSG00000213540 RPF1 SSX2IP MCOLN2 SYDE2 DDAH1 AC092807.2 AC092807.1
ODF2L AL121989.1 LMO4 GTF2B ZNF326 ENSG00000228175 LINC02788 ZNF644 CDC7 GFI1 EVI5 BCAR3 AL049796.1 ARHGAP29 ABCD3 AC118469.2 CNN3 MIR137HG MIR137 MIR2682 SNX7 AGL TRMT13 SASS6 RTCA
ENSG00000224616 CDC14A SLC30A7 ENSG00000225938 S1PR1 OLFM3 NTNG1 ENSG00000289612 VAV3 STXBP3 GPSM2 TAF13 AL356488.2 SCARNA2 CELSR2 SORT1 PSMA5 CYB561D1 AMPD2 GNAT2 AHCYL1 KCNC4 LAMTOR5 LAMTOR5-AS1 LRIF1
AL360270.3 CIMAP3 INKA2 INKA2-AS1 ST7L CAPZA1 RNU7-70P MOV10 LRIG2 LRIG2-DT RSBN1 AL137856.1 HIPK1 HIPK1-AS1 SIKE1 ENSG00000233730 MAB21L3 TTF2 CD101-AS1 WDR3 GDAP2 SPAG17 LOC105378930 AL359915.1 LINC01780
PHGDH ZNF697 SEC22B RNVU1-23 ENSG00000290735 POLR3C RNF115 ENSG00000244619 LIX1L AC243547.2 TXNIP LOC124904613 ENSG00000287978 PRKAB2 ENSG00000180867 AC242426.2 BCL9 NBPF11 RNVU1-21 MIR5087 RNVU1-3 ENSG00000274020 ENSG00000285062 PDE4DIP H2BC21
H2AC21 OTUD7B APH1A C1orf54 PRPF3 RPRD2 TARS2 ENSG00000203804 ENSG00000289457 MCL1 LOC107985203 ARNT ANXA9 C1orf56 GABPB2 CDC42SE1 TIPE2 LYSMD1 ENSG00000163156 VPS72 PSMB4 POGZ TUFT1 AL365436.2 TDRKH
TDRKH-AS1 THEM4 AL450992.3 S100A10 S100A4 S100A2 DENND4B ENSG00000289935 CRTC2 SLC39A1 CREB3L4 AL358472.3 RPS27 ADAR PMVK AL451085.1 FLAD1 ENSG00000289103 EFNA3 TRIM46 KRTCAP2 RUSC1 RUSC1-AS1 ASH1L MSTO1
ENSG00000271267 KHDC4 RXFP4 SLC25A44 BGLAP TMEM79 SMG5 TSACC CCT3 MEF2D ENSG00000289593 IQGAP3 BCAN BCAN-AS2 NES CRABP2 MRPL24 PEX19 F11R TSTD1 ENSG00000270149 KLHDC9 PPOX ENSG00000290115 ADAMTS4
NDUFS2 AL592295.4 AL592295.5 AL831711.1 FCRLA DUSP12 ENSG00000285636 MIR556 RGS4 PBX1 LRRC52 TADA1 Z99943.1 ENSG00000250762 MPC2 DCAF6 TIPRL BLZF1 NME7 F5 KIFAP3 DNM3 SUCO RC3H1 RC3H1-DT
CACYBP LOC105371622 ENSG00000236021 C1orf220 ENSG00000289432 TOR3A ENSG00000234041 SOAT1 TOR1AIP1 AL353708.3 LHX4 STX6 AL355482.1 GLUL LINC01686 LAMC1 SMG7 SMG7-AS1 RO60 UCHL5 GLRX2 ASPM NEK7 LOC124900414 KIF14
CAMSAP2 ENSG00000235121 TIMM17A RNPEP ENSG00000228288 AC098934.4 KLHL12 ADORA1 ENSG00000234775 ATP2B4 ENSG00000226330 MDM4 RBBP5 DSTYK TMCC2 LEMD1-AS1 MIR135B SLC41A1 ENSG00000286619 RAB7B AVPR1B AVPR1B-DT EIF2D MAPKAPK2 CR2
PLXNA2 RNU5A-8P TRAF5 LINC00467 ENSG00000287033 AL356310.1 ATF3 ENSG00000237980 BATF3 TATDN3 KCTD3 SLC30A10 MIR194-1 MARK1 LINC02817 TAF1A TAF1A-AS1 MIA3 BROX AIDA DISP1 AL929091.1 AC138393.3 CNIH3 CNIH3-AS2
DNAH14 LOC102723834 SRP9 H3-3A ENSG00000272562 ACBD3 COQ8A ZNF678 LOC105373289 C1orf35 MRPL55 RNF187 ENSG00000279306 RNA5SP18 ENSG00000183929 LINC02815 RN7SKP276 NUP133 ENSG00000223635 GALNT2 TTC13 ARV1 TRIM67 GNPAT FSAF1
DISC1 NTPCR KCNK1 ENSG00000289305 COA6 COA6-AS1 AL355472.3 LINC01132 RBM34 ENSG00000289114 TBCE LOC124904559 B3GALNT2 GNG4 RYR2 RGS7 LOC124904601 TUBB8P6 AKT3 ZBTB18 CATSPERE DESI2 BX323046.2 COX20 KIF26B
WDR37 AL139280.2 ENSG00000289882 AL513303.1 PRKCQ PRKCQ-AS1 ITIH5 NUDT5 PHYH SEPHS1 ENSG00000289585 PRPF18 ENSG00000235410 DCLRE1C ITGA8 RSU1 LOC105376435 ST8SIA6 ARL5B SKIDA1 MLLT10 DNAJC1 AL158211.3 PTF1A OTUD1
AL512603.2 AL356113.1 KIAA1217 ENKUR THNSL1 LINC01516 ANKRD26 ACBD5 AL160291.1 SVIL RNU6-908P ENSG00000289412 EPC1 EPC1-AS1 ENSG00000233825 CCDC7 ENSG00000286409 ITGB1-DT AL392046.1 ZNF33B LOC105378268 RASGEF1A SNORD3J ENSG00000230555 ZFAND4
BMS1P1 ENSG00000254929 ENSG00000290453 ENSG00000279822 ASAH2B AC022537.1 CSTF2T DKK1 PRKG1-AS1 CISD1 IPMK FAM13C RHOBTB1 LINC00845 ZNF365 ENSG00000285837 LOC283045 ADO AC067751.1 EGR2 REEP3 LOC124902439 CTNNA3 SIRT1 MYPN
ATOH7 RPS12P17 HK1 TSPAN15 COL13A1 TYSND1 EIF4EBP2 SGPL1 ENSG00000289738 UNC5B ENSG00000279406 C10orf105 SNX19P4 MICU1 P4HA1 NUDT13 DNAJC9 DNAJC9-AS1 PPP3CB PPP3CB-AS1 CHCHD1 ENSG00000288823 ADK AP3M1 DUSP13B
RNA5SP321 POLR3A ENSG00000235924 PRXL2A AL844892.2 ATAD1 CFL1P1 PTEN KLLN MLDHR IFIT2 PANK1 PANK1-AS1 KIF20B AL157400.3 ENSG00000289512 ENSG00000105988 IDE KIF11 ENSG00000237417 CEP55 PLCE1 PAWRP1 ENTPD1-AS1 RNA5SP324
SLIT1 ARHGAP19 ARHGAP19-SLIT1 FRAT2 ENSG00000225850 RRP12 AL355490.2 HOGA1 ENSG00000249967 PI4K2A AVPI1 CRTAC1 GOT1 GOT1-DT SLC25A28 ENSG00000260475 OLMALINC ENSG00000289301 AL133215.3 SFXN3 PDZD7 LBX1 ARMH3 HPS6 NOLC1
NFKB2 CUEDC2 C10orf95 C10orf95-AS1 AL358790.1 RPS15AP29 NT5C2 NEURL1-AS1 SLK LOC102724351 CFAP43 GSTO2 MIR4482 ITPRIP SMNDC1 DUSP5 LOC105378482 ZDHHC6 VTI1A NRAP VWA2 HSPA12A ENO4 PDZD8 EMX2
CACUL1 GRK5 ENSG00000228485 FGFR2 AC063960.1 PSTK FAM53B AL731577.1 EDRF1-DT EDRF1 AL158835.2 FANK1 FANK1-AS1 C10orf143 GLRX3 STK32C LRRC27 PWWP2B LINC02870 NKX6-2 UTF1 BET1L RIC8A IFITM1 PANO1
CD151 AP006621.1 AP006623.1 CD81 KCNQ1 TRPM5 PHLDA2 AC131971.1 AC108448.1 AC127526.4 TRIM68 TRIM6 TRIM6-TRIM34 CCKBR SMPD1 EIF3F TMEM9B ENSG00000254860 ZNF143 ZNF143-AS1 ENSG00000289518 LINC02709 ADM CTR9 GALNT18
AC124276.1 TEAD1 FAR1 ENSG00000254791 RRAS2 PDE3B CYP2R1 SOX6 NCR3LG1 AC124798.2 KCNC1 LDHA SPTY2D1 NELL1 ENSG00000171714 ANO3 ENSG00000254819 CCDC34 BDNF MPPED2 PRRG4 KIAA1549L C11orf91 ENSG00000284969 CAPRIN1
LOC101929918 NAT10 TRIM44 TTC17 AC087276.2 ALKBH3 ENSG00000246250 C11orf96 PRDM11 LARGE2 MDK AMBRA1 DDB2 NR1H3 ACP2 SLC39A13 CELF1 KBTBD4 NDUFS3 PTPRJ LPXN ZFP91 ENSG00000255073 FAM111A FAM111A-DT
LOC100422399 LINC02739 ENSG00000255139 OSBP MS4A8 TMEM109 TMEM109-DT TMEM132A TMEM138 CYB561A3 TMEM216 LRRC10B MIR4488 RPLP0P2 RAB3IL1 LINC02733 INCENP AP002793.1 SCGB2A1 ASRGL1 AP003064.2 TUT1 ENSG00000255508 INTS5 SNORA57
CSKMT ENSG00000255432 C11orf98 UBXN1 LRRN4CL GNG3 TMEM179B WDR74 RNU2-2 CHRM1 RTN3 ENSG00000271100 ZFTA TRPT1 NUDT22 ESRRA EHD1 PPP2R5B BATF2 ARL2 ARL2-SNX15 POLA2 ENSG00000285816 AP000944.6 SLC25A45
ENSG00000289883 AP000769.2 TALAM1 EHBP1L1 ENSG00000289339 ENSG00000290026 PCNX3 KAT5 CFL1 SART1 BANF1 EIF1AD AP001107.3 ENSG00000289560 BRMS1 SLC29A2 NPAS4 DPP3 ENSG00000255517 CCS CCDC87 SPTBN2 ANKRD13D RAD9A FAM86C2P
CHKA ENSG00000255236 PPFIA1 DHCR7 DHCR7-DT KRTAP5-14P PDE2A PDE2A-AS1 FCHSD2 PLEKHB1 ENSG00000199975 C2CD3 PPME1 PGM2L1 AP001085.1 MIR548AL LIPT2 LIPT2-AS1 ENSG00000255136 TPBGL GDPD5 TSKU TSKU-AS1 PAK1 AP003680.1
INTS4 FAM181B PRCP RAB30 RAB30-DT PCF11 ANKRD42 ANKRD42-DT TMEM126A CREBZF SYTL2 HIKESHI PRSS23 CTSC LOC101929174 NAALAD2 CHORDC1 ENSG00000280367 LINC02756 ENSG00000279684 SMCO4 ENSG00000278953 CEP295 FUT4 SESN3
MIR1260B CCDC82 JRKL CEP126 CFAP300 YAP1 YAP1-DT TMEM123 TMEM123-DT DYNC2H1 SLC35F2 ZC3H12C ARHGAP20 DIXDC1 PIH1D2 NKAPD1 NCAM1 RNU6-1107P HTR3A RBM7 C11orf71 ENSG00000255663 CADM1 AP000997.3 ENSG00000234268
SIK3 AP000936.1 FXYD6 FXYD6-FXYD2 KMT2A AP001267.2 MCAM UBASH3B BSX ESAM ESAM-AS1 STT3A ENSG00000149557 KCNJ5 SLC6A13 KDM5A CCDC77 ERC1 AC004803.1 FBXL14 ITFG2 ITFG2-AS1 ENSG00000258325 TEAD4 CCND2
ENSG00000285901 ENSG00000272921 VAMP1 COPS7A AC125494.3 ENSG00000288814 P3H3 PTPN6 LPCAT3 PEX5 AC018653.1 ENSG00000214826 LOC374443 LINC02470 ENSG00000255958 LRP6 ATF7IP ENSG00000244573 ENSG00000290040 CMAS LINC02909 AC087239.1 ENSG00000289928 LMNTD1 AC022509.4
ITPR2 INTS13 FGFR1OP2 PPFIBP1 KLHL42 MANSC4 ENSG00000255951 ERGIC2 IPO8 AC012673.1 RESF1 ENSG00000255760 RNU6-494P YARS2 AC087588.3 CPNE8 ENSG00000257718 LRRK2 LINC01779 CNTN1 MTND1P24 MTND2P17 AC090630.1 TMEM117 SCAF11
SLC38A2 SLC38A2-AS1 AC025031.4 AMIGO2 PCED1B RAPGEF3 SLC48A1 SENP1 PFKM ADCY6 ADCY6-DT ARF3 ENSG00000272822 DDN DDN-AS1 PRKAG1 RHEBL1 TUBA1B TUBA1A TUBA1C ENSG00000258101 PRPH TROAP C1QL4 TMBIM6
LINC02395 AQP6 CERS5 TMT1A ENSG00000289695 TFCP2 POU6F1 SLC4A8 SLC4A8-AS1 SCN8A KRT80 KRT7-AS KRT75 ENSG00000258120 IGFBP6 CSAD ZNF740 MYG1 MYG1-AS1 AAAS SP7 PRR13 ENSG00000257379 ATF7 ATF7-NPFF
LINC03233 HOXC13 ENSG00000275589 HOXC11 HOXC4 HOXC6 LINC03234 LOC100240735 SCAT2 CBX5 HNRNPA1 ENSG00000289154 NFE2 ITGA5 PDE1B BLOC1S1 ENSG00000258311 CD63 CD63-AS1 DNAJC14 TMEM198B RAB5B RPL41 AC034102.6 MYL6B
MYL6 AC073896.4 COQ10A CS ENSG00000257303 TIMELESS NAB2 INHBE GLI1 MIR616 LOC128125814 MBD6 PIP4K2C CYP27B1 ATP23 LRIG3 MIRLET7I LINC01465 MIRLET7IHG AC048341.2 DPY19L2 XPOT TBC1D30 LOC124902953 MSRB3
AC026124.1 LINC02454 HMGA2 RNA5SP362 GRIP1 CAND1 DYRK2 NUP107 LOC100507250 ENSG00000257818 AC020656.2 FRS2 RAB3IP PTPRB ATXN7L3B AC025257.1 CAPS2 NAP1L1 E2F7 PPFIA2 METTL25 CCDC59 ALX1 LOC100129589 RASSF9
RLIG1 ENSG00000257725 ENSG00000257512 NUDT4 ENSG00000257252 CEP83 CEP83-DT NDUFA12 NTN4 RNU6-247P LTA4H SLC9A7P1 SLC25A3 IKBIP APAF1 ACTR6 ENSG00000257489 GOLGA2P5 GAS2L3 UQCC6 TXNRD1 ENSG00000257611 RFX4 MTERF2 PWP1
AC008119.1 SELPLG MIR4496 SVOP ENSG00000279630 USP30 MVK MMAB C12orf76 IFT81 ARPC3 GPN3 FAM216A VPS29 RAD9B ENSG00000278993 ENSG00000257767 ERP29 TMEM116 DDX54 RITA1 RNFT2 ENSG00000290033 TESC ENSG00000258285
FBXO21 VSIG10 PEBP1 LOC105370024 RPLP0 RNU4-2 COQ5 AC069234.4 AC069234.1 C12orf43 OASL RNF34 RHOF AC084018.1 LINC01089 LINC02985 DIABLO ZCCHC8 AC127002.2 OGFOD2 ABCB9 ENSG00000256028 ARL6IP4 TMED2 ENSG00000247373
DDX55 CCDC92 AC068790.6 BRI3BP ENSG00000280117 AC122688.5 TMEM132B SFSWAP PUS1 ENSG00000255992 EP400 NOC4L DDX51 ENSG00000256943 AC148477.10 ENSG00000280311 GOLGA3 MPHOSPH8 GJB2 LATS2 FGF9 ENSG00000289860 SACS TNFRSF19 ENSG00000231417
LOC105370122 RNF6 CDK8 AL159978.1 LNX2 ENSG00000186184 LINC00543 PAN3 SLC7A1 LINC00365 KATNAL1 LINC00427 ENSG00000289302 ENSG00000237879 FRY AL138708.1 ENSG00000237637 BRCA2 ZAR1L N4BP2L1 STARD13 CCDC169 CCDC169-SOHLH2 CCNA1 RFXAP
SUPT20H TRPC4 ENSG00000287477 FREM2 COG6 MRPS31 ELF1 KBTBD7 DGKH CCDC122 LACC1 SMIM2-AS1 TPT1 ENSG00000170919 ZC3H13 CPB2-AS1 LCP1 LRRC63 RUBCNL SUCLA2 NUDT15 CDADC1 ENSG00000288743 SETDB2 EBPL
SPRYD7 ENSG00000176124 INTS6 INTS6-AS1 DHRS12 ENSG00000231856 MRPS31P5 THSD1 CKAP2 CKAP2-DT DIAPH3 DIAPH3-AS1 LINC00355 BORA MZT1 KLF12 CLN5 ENSG00000283208 FBXL3 MYCBP2-AS1 RBM26-AS1 LINC00382 MIR17HG TGDS UGGT2
HS6ST3 SLC15A1 GAPDHP22 UBAC2 UBAC2-AS1 GPR183 TM9SF2 ENSG00000203441 CLYBL ZIC5 TMTC4 ENSG00000289594 TPP2 ERCC5 LINC00460 IRS2 AL162497.1 MIR8073 CARS2 ING1 ARHGEF7 AL353704.1 SOX1-OT TUBGCP3 ATP11A
ENSG00000274922 MCF2L LAMP1 CDC16 UPF3A TEP1 METTL17 RNASE8 MRPL52 REM2 RBM23 ENSG00000237054 CDH24 LOC105370705 HOMEZ PABPN1 DCAF11 RNF31 PSME2 ENSG00000259529 TINF2 ENSG00000289979 RABGGTA AL096870.6 AL096870.8
KHNYN CBLN3 COCH NUBPL ENSG00000257155 AL136298.1 NPAS3 EAPP BAZ1A ENSG00000151327 RALGAPA1 MBIP AL132857.1 PAX9 TTC6 TRAPPC6B MIA2 MIA2-AS1 KLHL28 TOGARAM1 FKBP3 FANCM AL139099.2 DNAAF2 KLHDC2
ENSG00000214900 ENSG00000289531 AL118556.1 SAV1 ENSG00000289866 AL133485.3 TRIM9 GNG2 PTGER2 ENSG00000289424 AL365295.1 AL163953.1 ARMH4 ARID4A PSMA3-AS1 TIMM9 KIAA0586 DAAM1 PPM1A MNAT1 PRKCH HIF1A-AS3 RHOJ SGPP1 MTHFD1
ENSG00000234911 AKAP5 PLEKHG3 ENSG00000288779 MAX AL355076.2 FUT8 ENSG00000276116 ENSG00000258957 LOC646548 TTC9 SIPA1L1-AS1 DPF3 DCAF4 PAPLN AC005280.1 PTGR2 ENSG00000258653 COQ6 FAM161B BBOF1 ENTPD5 EIF2B2 AF111167.1 ENSG00000289340
GPATCH2L AC016526.4 LINC02288 CEP128 GALC KCNK10 SPATA7 PTPN21 AL162171.1 EFCAB11 ENSG00000259053 TDP1 PSMC1 TC2N LGMN GOLGA5 ITPK1 UBR7 GON7 AL049839.3 DICER1 DICER1-AS1 TUNAR BDKRB2 ENSG00000258691
BCL11B CCNK SETD3 CCDC85C AL160313.1 EVL BEGAIN ENSG00000258404 LINC00239 PPP2R5C ENSG00000289049 MIR4309 BAG5 AL049840.5 PPP1R13B PPP1R13B-DT AL583722.2 VESTAR CDCA4 BTBD6 BRF1 IGHV4-80 MKRN3 MIR4715 ENSG00000271616
ENSG00000291258 NSMCE3 ARHGAP11B-DT ARHGAP11B FAN1 LINC02352 CHRNA7 ARHGAP11A ENSG00000262728 ARHGAP11A-SCG5 EMC4 GOLGA8B ENSG00000259280 SPRED1 GPR176-DT ANKRD63 RPLP0P10 CCDC9B DISP2 ENSG00000289148 CHST14 RMDN3 GCHFR DNAJC17 ZFYVE19
VPS18 ENSG00000251161 NDUFAF1 LTK LOC105370791 SPTBN5 LOC105370792 EHD4 PLA2G4E-AS1 ENSG00000260282 TTBK2 TMEM62 TP53BP1 ELL3 SERF2 SERINC4 HYPK CTDSPL2 ENSG00000259595 SPG11 B2M PATL2 TRIM69 CEP152 ENSG00000259700
EID1 SECISBP2L GABPB1 ENSG00000244879 GABPB1-IT1 USP8 TRPM7 LOC128092252 MYO5A ARPP19 PIGB PIGBOS1 MNS1 LIPC MINDY2 MINDY2-DT ANXA2 RORA AC009560.1 ENSG00000259675 VPS13C ENSG00000259251 RPS27L PIF1 DPP8
RAB11A DIS3L DIS3L-AS1 MAP2K1 SMAD6 ENSG00000259347 C15orf61 IQCH-AS1 SKOR1 CLN6 ENSG00000260007 EWSAT1 LINC02205 UACA THAP10 LRRC49 ENSG00000260173 ARIH1 ENSG00000261423 BBS4 HIGD2B STOML1 ISLR2 ISLR2-AS1 CCDC33-AS1
SEMA7A UBL7 UBL7-DT ARID3B CSK ULK3 SCAMP5 PPCDC ENSG00000261779 COMMD4 SNUPN ENSG00000260235 IMP3 AC105020.6 CSPG4 SCAPER AC090181.2 ENSG00000280359 TBC1D2B SH2D7 ENSG00000261303 ADAMTS7 MORF4L1 ENSG00000279235 ST20-MTHFS
ENSG00000288604 TLNRD1 ENSG00000277782 EFL1 SAXO2 CPEB1 ENSG00000260836 C15orf40 ENSG00000288850 ENSG00000176700 ENSG00000291159 NMB PDE8A AKAP13 MIR7706 LINC01586 ENSG00000260123 POLG POLG-DT POLGARF GDPGP1 CIB1 ENSG00000284626 RN7SL736P FURIN
MAN2A2 UNC45A VPS33B VPS33B-DT AC068831.6 ENSG00000284946 ENSG00000258665 ENSG00000272888 ENSG00000289200 CHD2 MIR3175 RGMA NR2F2 SCDAL LYSMD4 LINS1 ASB7 PCSK6 POLR3K SNRNP25 MPG NPRL3 PDIA2 MRPL28 RAB11FIP3
ENSG00000230428 CAPN15 ENSG00000277142 METTL26 STUB1 STUB1-DT ENSG00000279441 WDR24 Z92544.2 AC009041.4 BAIAP3 ENSG00000278987 MAPK8IP3 MEIOB SYNGR3 AC005606.2 MLST8 TEDC2 ENSG00000260874 PDPK1 ENSG00000215154 LOC652276 PRSS22 LOC101929566 ENSG00000289281
ZSCAN10 LOC124903629 OR1F1 ZNF263 ZNF174 ZSCAN32 NAA60 ENSG00000263212 IFT38 DNASE1 TRIDDENT LOC105371062 LINC01569 ENSG00000288935 NMRAL1 CDIP1 AC026458.2 METTL22 ABAT USP7 HAPSTR1 AC027277.2 EMP2 SOCS1 AC009121.4
ENSG00000262420 RSL1D1 ENSG00000263307 AC109597.2 MRTFB NTAN1 BMERB1 SMG1 ENSG00000260352 COQ7 COQ7-DT REXO5 ERI2 LYRM1 DCUN1D3 DNAH3 AC005632.3 RRN3P1 EEF2K HS3ST2 LOC107984851 ARHGAP17 ENSG00000260714 LINC02175 AC133552.5
LCMT1 LCMT1-AS1 ZKSCAN2 ZKSCAN2-DT IL21R CLN3 ENSG00000261832 ATXN2L AC145285.3 SH2B1 TUFM AC133550.3 ATP2A1 ATP2A1-AS1 QPRT ENSG00000281348 MVP CDIPT CDIPTOSP AC120114.2 SEZ6L2 ASPHD1 TMEM219 DOC2A TBX6
ENSG00000261416 SMG1P5 ENSG00000273724 SEPTIN1 SEPHS2 ZNF768 ENSG00000278922 ZNF688 AC002310.2 ZNF689 ENSG00000289491 ENSG00000288983 PRR14 ENSG00000260899 TMEM265 FBXL19 FBXL19-AS1 STX4 PRSS53 BCKDK ITGAD AC026471.4 ARMC5 AC026471.1 GPT2
TENT4B LOC124903770 SALL1 LOC105371256 CHD9 RPGRIP1L FTO ENSG00000245694 CES5A BBS2 RSPRY1 PSME3IP1 PLLP CX3CL1 CIAPIN1 COQ9 KATNB1 ENSG00000288753 CFAP20 ENSG00000260927 CFAP263 GINS3 AC009118.2 NDRG4 BEAN1-AS1
ENSG00000260851 NAE1 NOL3 MATCAP1 EXOC3L1 FHOD1 CARMIL2 TSNAXIP1 RANBP10 NUTF2 CENPT NFATC3 AC020978.6 ENSG00000279621 ESRP2 AC126773.6 CYB5B LOC100420066 VAC14 CMTR2 LOC102723786 ENSG00000261348 CHST4 TAT-AS1 PHLPP2
AC009097.4 ZFHX3 AC009120.2 RFWD3 TMPOP2 FA2H AC009054.1 AC009163.4 ADAT1 CDYL2 GCSH ENSG00000260643 ENSG00000284512 BCO1 ENSG00000261235 OSGIN1 SLC38A8 ENSG00000260410 USP10 ENSG00000289423 AC126696.1 ENSG00000287351 CDK10 LINC02166 SPATA2L
DBNDD1 URAHP ABR YWHAE SLC43A2 MIR22 RPA1 SMYD4 OVCA2 AC090617.10 HIC1 SMG6 SRR ENSG00000262333 MNT ENSG00000280280 PAFAH1B1 SAMD11P1 ATP2A3 AC087292.1 PELP1 PELP1-DT ZMYND15 CXCL16 PSMB6
PLD2 CHRNE ZNF232 ZNF232-AS1 NUP88 RPAIN DHX33 ENSG00000262099 DERL2 MIS12 SMIM48 SLC16A13 ASGR1 NEURL4 ENSG00000224647 KCTD11 PLSCR3 SPEM1 ENSG00000262880 TMEM102 CHRNB1 ZBTB4 ENSG00000181222 SHBG FXR2
SAT2 WRAP53 TP53 CHD3 RNF227 ENSG00000214999 ALOXE3 PER1 KRABD2 AC135178.4 CFAP52 STX8 USP43 AC118755.2 GAS7 SCO1 ADPRM RNU11-2P ELAC2 ENSG00000251537 AC005324.5 PIGL SNHG29 ENSG00000277108 SNORD49A
DRG2 MIEF2 SMCR8 TOP3A TVP23B SACK1G ENSG00000263934 MFAP4 AKAP10 ENSG00000265916 TMEM11 TMEM11-DT AC068418.1 LOC124903956 H3P41 RPS7P1 SPAG5 ENSG00000227543 RPL23A SNORD42B TLCD1 NEK8 AC010761.6 FAM222B DHRS13
MYO18A NUFIP2 TAOK1 AC068025.1 MIR4523 ABHD15 GIT1 CORO6 AC104564.2 AC023389.1 BLMH TMIGD1 AC005562.1 ENSG00000248121 ENSG00000290395 ENSG00000290928 CRLF3 NF1 MIR4733HG UTP6 ENSG00000265794 C17orf75 AC079336.1 AC079336.4 ENSG00000279781
MYO1D ASIC2 CCL2 RFFL ENSG00000267315 PEX12 AP2B1 RDM1 DHRS11 AATF ACACA NPEPPSP1 PCGF2 PSMB3 LASP1NB FBXL20 AC005288.1 MED1 PNMT MSL1 MIR6867 SMARCE1 AC073508.3 KRTAP2-4 ENSG00000251439
ENSG00000248807 KRT13 KRT17 EIF1 RN7SL399P JUP CNP GHDC CAVIN1 ATP6V0A1 HSD17B1-AS1 ENSG00000280183 TUBG2 PLEKHH3 CNTNAP1 CCR10 RPL27 NBR1 ENSG00000267002 LOC124904138 DUSP3 LSM12 G6PC3 TMUB2 ASB16-AS1
UBTF ENSG00000267750 SLC25A39 LOC124904009 GPATCH8 CCDC43 ENSG00000279879 HEXIM1 AC142472.1 ENSG00000233483 ENSG00000267278 ENSG00000267446 ARHGAP27 MAPT ENSG00000291209 ITGB3 ENSG00000259753 NPEPPS TBKBP1 TBX21 OSBPL7 SP2 ENSG00000264920 PRR15L AC018521.4
SNX11 HOXB4 UBE2Z ENSG00000248278 ZNF652 ZNF652-AS1 DLX4 ACSF2 EPN3 TOB1 TOB1-AS1 NME1-NME2 NME1 NME2 COX11 STXBP4 PCTP MSI2 MRPS23 CUEDC1 AC015813.4 ENSG00000229590 MTMR4 ENSG00000289147 LOC124904154
ENSG00000290039 TRIM37 LOC124904039 GDPD1 ENSG00000278863 DHX40 WFDC21P BCAS3 AC005856.1 ENSG00000267280 LINC02875 MAP3K3 PSMC5 SMARCD2 SMURF2 LRRC37A3 AMZ2P1 ENSG00000266707 AC006947.1 AC005332.4 ENSG00000290793 PRKAR1A ENSG00000278972 ENSG00000289371 ENSG00000228639
LINC01152 LINC02003 SLC39A11 VCF1 MTNAP1 SDK2 GPRC5C RAB37 USH1G OTOP2 NT5C ENSG00000279035 JPT1 MIF4GD MIF4GD-DT GRB2 ENSG00000265342 TMEM94 H3-3B UNK MIR4738 WBP2 TRIM65 AC087289.2 MRPL38
FBF1 ACOX1 TEN1 TEN1-CDK3 RNU6-24P PRPSAP1 SPHK1 PRCD ENSG00000267506 TMC6 ENSG00000267737 PGS1 USP36 LGALS3BP NPTX1 ENSG00000280351 AC027601.4 TMEM105 BAHCC1 CCDC137 OXLD1 LRRC45 CENPX HEXD OGFOD3
FOXK2 QTGAL COLEC12 ADCYAP1 ENSG00000265179 AP000894.3 LPIN2 RNU7-25P ENSG00000177337 L3MBTL4 PTPRM ENSG00000266149 RAB12 MTCL1 GACAT2 AP005432.1 PPP4R1 GNAL CHMP1B AFG3L2 PRELID3A CEP76 PSMG2 ENSG00000267239 LDLRAD4
ROCK1 ESCO1 AC027449.1 RBBP8 AC090912.1 MIR4741 SLC35D4 RIOK3 NPC1 LAMA3 OSBPL1A TAF4B KCTD1 CDH2 ENSG00000265888 GAREM1 LOC112268208 ENSG00000228835 DTNA ZNF397 ZSCAN30 ZNF271P AC011815.1 RMP24 ENSG00000278986
ELP2 SLC39A6 ENSG00000288917 SETBP1-DT SETBP1 PSTPIP2 ATP5F1A HAUS1 HDHD2 SMAD7 DYM ENSG00000264971 C18orf32 AC100778.3 MIR1539 ENSG00000202093 ACAA2 MBD1 POLI ENSG00000277324 RAB27B TCF4 ATP8B1 NEDD4L MALT1
